Organism: Homo sapiens
Source: Enrichr library TargetScan microRNA 2017
Set type: predicted targets of a microRNA
Resource: http://www.targetscan.org/

Genes (497):
A4GALT, ABHD2, ACOT13, ADAMTS14, ADGRB1, ADGRD1, AKIRIN1, AKT1S1, AKT3, ALX4, ANKRD33B, ANO6, AP1G2, APLP2, AQP2, ARB2A, ARFGAP1, ARFGAP2, ARHGAP17, ARHGAP22, ARHGAP39, ARRB1, ARV1, ARX, ASCL1,
ASCL2, ASCL4, ASPHD1, ASPHD2, ATG4B, ATP2B3, ATP6V0A4, ATP8A1, AZU1, BACE1, BAIAP2, BBLN, BBS5, BCL7B, BDH1, BDH2, BRD3, BRF1, BRSK2, BRWD3, BTNL9, BTRC, C10orf55, C1orf115, C2CD4A,
C2CD4B, C2CD4C, CABLES1, CACNA1G, CACNG3, CAMK2N2, CAMSAP1, CAVIN3, CCDC149, CCDC33, CCDC77, CCDC85C, CD1D, CDC42BPA, CELF1, CENPBD1P, CENPN, CEP104, CFLAR, CHD5, CLCF1, CLCN6, CLCN7, CLEC16A, CLEC2L,
CLIP2, CLN6, COL1A1, COMMD6, CRCP, CRNKL1, CROCC, CRYBA4, CSF2RB, CST1, CST4, CTBP1, CTDSP2, CTNND2, CTU1, CTXN1, CYB5A, CYTH2, CYTH4, DCLK1, DCLK2, DCLK3, DCPH1, DDC, DDN,
DDX49, DGKZ, DIRAS2, DISC1, DLX2, DNAAF9, DNAJB6, DNAJC18, DRAM1, DUSP22, DUSP9, DVL1, DVL2, EDEM1, EHMT1, ELMO1, ELMO2, EMP2, ENTPD2, EPHB2, ERI1, ETV6, EVL, EYA3, FA2H,
FAM169BP, FAM181A, FAM222A, FAM43A, FBXL18, FGF9, FLNA, FLOT2, FRMD4A, GAK, GALNT2, GANC, GAS7, GDF10, GGACT, GHRL, GIN1, GINS2, GIPR, GLI3, GLIPR2, GLYR1, GNL1, GOSR2, GPA33,
GPC1, GPI, GPR183, GPRC5C, GPRIN1, GRAMD4, GREM2, H2AX, H2BC21, HAUS3, HBP1, HCN2, HDLBP, HES3, HES7, HEXA, HIF1AN, HIPK2, HLCS, HOXC13, HOXC9, HOXD9, HR, HTT, ID1,
IFFO1, IFITM10, IGF1R, IGF2, IGHMBP2, IKZF2, ING5, INKA2, IP6K1, IP6K2, IRX2-DT, IRX4, ISLR2, ITGB5, JRK, KATNB1, KCNQ4, KCTD15, KCTD2, KCTD7, KIAA0513, KIF1B, KIF21B, KLC1, KLHDC7A,
KLHL15, KLHL18, KLHL29, KLHL30, KLK15, KMT5A, KPNA1, KRABD2, KRT79, LBH, LFNG, LGALS3BP, LGALS8, LHX1, LINGO3, LMX1A, LOXL2, LPIN2, LPP, LRCH1, LRPAP1, LRRC14, LRRC15, LRRC20, LRRC32,
LRRN4CL, LTC4S, LYSMD4, MAFG, MAGIX, MAGOHB, MAP7, MAP9, MAPK9, MATN4, MBNL3, MCL1, MDGA1, MED22, MESP2, METTL21A, MEX3D, MGRN1, MICAL3, MICOS10, MIR1915HG, MMACHC, MOCS1, MRPL19, MRPS18A,
MSL3, MSLN, MTHFR, MTR, MTUS1, MUC6, MVB12B, MYLK, MYLK4, MYOD1, N4BP1, N4BP3, NAP1L4, NAV3, NCAM1, NCK2, NDRG4, NEGR1, NEUROD2, NEUROG3, NF2, NFASC, NFIX, NHSL3, NIPAL2,
NKAIN1, NKX2-5, NLRC5, NOL3, NPRL3, NR2C1, NR3C1, NRARP, NREP, NRSN2, NTRK2, NUDT19, NUMA1, ONECUT2, OPA3, ORAI2, OSR1, OTULIN, PAQR4, PAX5, PCDH19, PCSK6, PDE4D, PEAK3, PGAM5,
PGPEP1, PHAF1, PHIP, PHLDA2, PICK1, PIK3R1, PIM2, PIP4K2B, PIP5K1C, PITPNM2, PITPNM3, PITRM1, PLEKHA6, PLEKHD1, PLEKHM1, PLEKHM3, PLIN4, PLXNA2, PNKD, PNMA8B, PNOC, POLR2E, POLR3F, PPARD, PPP1R12B,
PPP1R1A, PPP2R2D, PRCD, PRDM16, PRELP, PRKCE, PRMT8, PRND, PRR14L, PRR34, PRRC2B, PSD3, PTBP1, PTCH1, PTDSS2, PTGFRN, PTPRN, PTTG1IP, RAB11FIP3, RAB15, RAB40C, RAB6B, RAB7A, RABL6, RAI1,
RANGAP1, RASSF10, RBFOX3, RBM15, RBM38, RBMS2, RCAN3, RCHY1, RER1, RETSAT, RGMA, RGS12, RGS6, RIMBP2, RIN3, RNF150, RNF2, RPL28, RPP30, RPRD1A, RPS6KB2, RRBP1, RTL6, RUNDC3A, RXRA,
S1PR3, SALL3, SAMD4A, SAP30L, SCAND1, SCARB1, SCD, SCN4A, SCRT2, SDC1, SEC61A2, SELENOM, SH3BP5L, SH3PXD2A, SHOX2, SIDT2, SIGLECL1, SIK2, SIK3, SKI, SLC11A1, SLC13A5, SLC17A8, SLC25A22, SLC29A3,
SLC35C1, SLC39A13, SLC43A2, SLC60A1, SLC8B1, SLC9A1, SLC9A2, SMCHD1, SMCR8, SNX9, SOD3, SOX1, SOX11, SOX8, SPEG, SRGAP2, SSTR1, ST3GAL1, ST3GAL2, STMN3, STYK1, SUDS3, SULT4A1, SUN2, SUSD6,
TACO1, TAFA2, TAL1, TANC2, TAOK2, TAPBP, TAX1BP3, TCEAL3, TCEANC2, TECR, TEF, TERT, TFCP2L1, TM9SF3, TMEM129, TMEM132C, TMEM151B, TMEM154, TMEM184B, TMEM201, TMEM259, TMEM38A, TMEM94, TNFRSF25, TOLLIP,
TOP6BL, TP53I13, TPPP, TRAF3, TRAFD1, TRARG1, TRIM47, TRIM67, TRMT61A, TRPV6, TRRAP, TSPAN33, TSR3, TTLL10, TUBB, TXLNA, TYSND1, UBE2J2, UBOX5, UNC79, URM1, USP12, USP20, USP25, USP40,
VIPR2, VPS13D, VSX2, WDTC1, WNT6, XRCC2, ZBTB40, ZBTB43, ZBTB45, ZBTB47, ZDHHC12, ZER1, ZNF213, ZNF239, ZNF264, ZNF275, ZNF469, ZNF592, ZNF747, ZNF780A, ZNF853, ZNF862

Set: hsa-miR-339-3p
